Organism: Homo sapiens
Source: miEAA, miRPathDB GO Biological process mature

microRNAs (5):
hsa-miR-125a-5p hsa-miR-146a-5p hsa-miR-624-3p hsa-miR-133b hsa-miR-133a-5p

microRNA set: cerebral cortex cell migration
